GO term: L-histidine catabolic process
Species: Bos taurus
Database: Gene Ontology annotations
Description: The chemical reactions and pathways resulting in the breakdown of L-histidine.
Identifier: GO:0006548
Synonyms: histidine breakdown; histidine catabolism; histidine degradation
Parent terms: is a amino acid catabolic process; is a aromatic amino acid catabolic process; is a imidazole-containing compound catabolic process; is a proteinogenic amino acid catabolic process
Aspect: biological process
Evidence codes: IBA biological aspect of ancestor; IEA electronic annotation; ISS sequence or structural similarity

Genes annotated directly (4):
- AMDHD1 (amidohydrolase domain containing 1): involved in, IEA; IBA
- HAL (histidine ammonia-lyase): involved in, IEA; IBA
- HDC (histidine decarboxylase): involved in, ISS; IBA; IEA
- UROC1 (urocanate hydratase 1): involved in, IEA
